Organism: Homo sapiens
Source: MSigDB 2026.2.Hs, Human Phenotype Ontology

Members (79):
MEG3, COG4, IFT56, TBCK, SNORD116-1, HERC2, IL12A, SLC7A7, TDP1, MMEL1, GHR, PHKA2, POU2AF1, ALB, TTPA, GALK1, CAV1, MKRN3, RTL1, ATP6AP1, CREB3L3, LAMB1, APOB, TNPO3, NPHS1,
CYP7A1, NPAP1, APOA4, ABCG5, PWRN1, VMA12, DIO1, LIPA, APTX, LPL, APOC2, PWAR1, SLC25A36, ABCG8, BUD13, NEUROG3, SLC25A13, ABCB4, IFT172, PYGL, DLK1, SNORD115-1, PCSK9, MEF2A, MAGEL2,
JAG1, RSPO1, OCRL, LDLR, PHKB, IRF5, DGAT1, SETX, SPIB, TBL1X, LDLRAP1, PHKG2, IL12RB1, CAV3, MYO5B, APOE, CEP19, LIPC, SLC37A4, KIF12, RAI1, DYRK1B, LMNA, PNKP, TSHB,
PIK3R5, TNFSF15, NUP107, VMA22

Set: HP_HYPERCHOLESTEROLEMIA
Hypercholesterolemia. An increased concentration of cholesterol in the blood. [HPO_CONTRIBUTOR:gcarletti]
Exact source: HP:0003124
